# central canal development (GO:0061524)

Organism: Danio rerio
Source: FishEnrichr library GO Biological Process GeneRIF Predicted zscore
Set type: genes predicted for the term from their co-expression with genes already linked to it

Genes (73):
chd5, pdlim5a, crhb, mul2, cntn1b, macf1a, kcnh6a, slc17a7a, nppa, popdc1, gas6, hmx1, popdc2, clu, slc1a2b, kif1b, nanos1, appb, robo1, snap25a, clstn1, dmxl2, synj1, cacna1ab, s100b,
tbx20, atp6v1b2b, tnnt2a, wnk1b, pth2, appa, apc, mstna, abrab, cyp26b1, mtbl, fgf20b, maptb, elavl4, cdh2, atp6v0cb, sfrp5, arhgap1, zbtb4, pthlha, ldb2a, glra1, wnt3, sptan1, hspb7,
lurap1, actn2b, slc4a4a, mlc1, cacna1aa, asic1a, alcama, gabrb2a, cdo1, ccdc136b, ntrk3a, kidins220b, cdk5r1b, tpm4a, gja1b, cplx2a, mef2d, mapk8ip3, lhcgr, pgk1, olfm1a, scn8aa, rnf207b
